ZNF569 (zinc finger protein 569)
Homo sapiens, ChEA3 tissue library, hematopoietic

Content: genes co-expressed with the factor in samples of this tissue

Co-expressed genes (300):
RP11-294C11.8 H2AC10P ZNF670 HGFAC BCL6B RP11-22C8.1 FGD6 H4C3 GS1-21A4.2 RAP1BP2 NTAN1 PATE1 ZBED6 RP11-65N13.6 MICAL3 RSL24D1P2 RP11-551L14.8 JMY CTB-187L3.1 FAM161A GPR45 RP11-546B8.5 FBXL3 RPL39P36 CARS1
RP11-843B15.3 DNMT3B FAM193B SLC25A19 STMN4 SCLT1 PRKCI ZNRF2 PRKCH RP11-1113L8.7 PPIAL4E VRTN CTNNAL1 MTND1P6 RP11-744K17.8 HNRNPA1P10 MS4A8 ACSS1 TOP1P1 MCM7 MRPS16P2 RP11-599J14.2 PCIF1 MSH2 TSEN2P1
CH17-53B9.2 RP11-24H1.1 RP11-193H5.2 ARMC3 CHCHD4P5 STAU1 HSPD1 SAMD8 OGN IFT46 RP11-467L13.5 MTCH2 ALDH9A1 GIMAP2 ATP13A3 DGKA SLC25A38P1 AC079199.2 AL590235.1 ZBTB42 RP4-738P11.3 AAMP RP11-467H10.1 HMGN2P36 SNX29
RHBDF2 COTL1P1 VN1R82P FBXL2 MTND1P7 DNAJC10 BUD31P1 YBX2P1 XKR8 HMGN2P19 PEG3 RP11-1134I14.4 SDHA FUZ PREP RP3-437C15.1 ZNF134 ASZ1 HSPA14 CHD9 TTC4 CLEC2D PRR11 LIPC SLC13A1
KRT43P GUSBP2 R3HCC1L AP001052.1 CRACR2A KCTD4 EAPP PDE6D SLC67A1 LYPLAL1 CEP170P1 GUCD1 KIF19 CLDN23 PLA2R1 FAM111B SUMO2P6 ITPR1 PTENP1 PMPCB PIP5KL1 SNORC C1QTNF2 HMGB1 ZNF557
NAA80 OLFM1 MCRIP1 RP11-762H8.2 SEC11B ZFP42 RPL21P122 SAP18 C8orf76 UGT8 RP11-101E19.8 DYNLT2B CRB3 EDEM1 FBXO44 ZNF444 SUMO2P10 AC073657.1 AC109815.2 CRCP IQANK1 PPIAP23 RPS18P9 RDX COX16
ARSK MTCO1P3 TACC2 KCNC2 AC008074.1 AC073065.3 FAUP1 RPL7P52 HMGB1P39 SGCA RBSN SAXO6 CTD-2275D10.2 HADH ONECUT3 TRIM37 CYP1A2 RPS26P54 IFT172 PROSER3 RP11-1021N1.1 CICP8 SCRG1 CELA3B RP4-781L3.1
SDHCP4 ANXA13 NAA16 CCNB3P1 MYL10 RDH8 LURAP1 CLN5 SMIM20 TMX1 RRM2B MEIS3 ADAMTS17 RP11-476C8.2 GALR1 CTF1 NDUFB8P2 CH507-152C13.4 SDHAP1 RP1-272E8.1 OR7A19P ATG12 ACTMAP CD302 PDS5B
CHCHD5 SYCP1 GREB1 CMTM7 GNGT2 ATXN2 UBE2L4 AAMDC HTR1D NCAPG NR3C1 MOGAT3 DPYSL2 C14orf119 DNAL1 WHAMM ANKS1B RP11-25H11.1 ATP1B4 CTC-339O9.2 RP11-158D2.1 COQ7 SULT2B1 ZFR2 WTAP
SYT17 CDCA3 SMCO2 AC023283.1 TLCD3B ADAMTS7P4 NDUFAF4P3 SPDYE7P RP11-467J12.4 RP3-334F4.2 FBXO40 RP11-805L22.1 RPL37P1 RBM22P2 SNX31 FBXW11 RP11-574M7.2 RP11-583F24.5 CFAP74 SHB SUMO2P20 RP11-420H19.2 SMIM14 SLC38A7 GSTCD
AC009237.5 MRPS31P1 CNTN4 HMGN2P7 NPM1P4 RPS26P28 KCNMB4 RP3-340H11.2 STK24P1 RP11-745A24.2 PRM1 ESPL1 DPPA3 PPP2R2C AC013262.1 RP11-382D8.5 LRTOMT IGLV3-15 FAM186A EPHB2 HMGN2P3 PARP1P1 PTMAP5 MTCL1P1 TRAPPC2P5
RP11-73B8.3 DMC1 PTMAP3 DNAH10OS RPL26P35 TMT1A AKR1D1 NRXN3 KLB HMGN2P38 IGLL3P HMGN2 OR5B1P OR5AK1P SETSIP DDRGK1 SLC7A14 IPO8 PRSS27 CHST6 EYA3 RP11-83J16.3 MALL RP11-680G24.1 GCDH
